Organism: Mus musculus
Source: Mouse Genome Informatics, Mammalian Phenotype annotations of single-gene genotypes

Genes whose perturbation gives this phenotype (14):
- Cyp51 (cytochrome P450, family 51): Cyp51<tm1.1Bfro>/Cyp51<tm1.1Bfro> PMID:21705796
- Dlx2 (distal-less homeobox 2): Dlx2<tm1Jlr>/Dlx2<tm1Jlr> PMID:9187081
- Dlx5 (distal-less homeobox 5): Dlx5<tm1Levi>/Dlx5<tm1Levi> PMID:10433909
- Ednrb (endothelin receptor type B): Ednrb<s-36Pub>/Ednrb<s-36Pub> PMID:17693063
- Foxc2 (forkhead box C2): Foxc2<tm1Blh>/Foxc2<tm1Blh> PMID:9106663
- Foxf2 (forkhead box F2): Foxf2<tm1Miu>/Foxf2<tm1Miu> PMID:12812790
- Gli2 (GLI-Kruppel family member GLI2): Gli2<tm1Alj>/Gli2<tm1Alj> PMID:9006072
- Jag2 (jagged 2): Jag2<tm1Grid>/Jag2<tm1Grid> PMID:9531541
- Kcnj13 (potassium inwardly-rectifying channel, subfamily J, member 13): Kcnj13<tm1(KOMP)Vlcg>/Kcnj13<tm1(KOMP)Vlcg> PMID:26402555
- Memo1 (mediator of cell motility 1): Memo1<m1Will>/Memo1<m1Will> PMID:26746790
- Msx1 (msh homeobox 1): Msx1<tm1Rilm>/Msx1<tm1Rilm> PMID:7914451
- Pax9 (paired box 9): Pax9<tm1Rbal>/Pax9<tm1Rbal> PMID:9732271
- Prrx1 (paired related homeobox 1): Prrx1<tm1Tex>/Prrx1<tm1Tex> PMID:7758948
- Vax1 (ventral anterior homeobox 1): Vax1<tm1Pgr>/Vax1<tm1Pgr> PMID:28771384

Phenotype: absent palatine bone horizontal plate
missing bony plate of the palatine bone that normally fuses with maxillary shelf to form secondary (hard) palate
Identifier: MP:0000431
Synonyms: absent horizontal plate; absent palatal process of palatine bone; absent palatine palatal process; absent palatine shelf
Parent terms: is a abnormal palatine bone horizontal plate morphology
